GO term: hydrogen peroxide catabolic process
Species: Saccharomyces cerevisiae S288C
Database: Gene Ontology annotations
Description: The chemical reactions and pathways resulting in the breakdown of hydrogen peroxide (H2O2).
Identifier: GO:0042744
Synonyms: H2O2 catabolic process; hydrogen peroxide breakdown; hydrogen peroxide catabolism; hydrogen peroxide degradation
Parent terms: is a catabolic process; is a hydrogen peroxide metabolic process
Aspect: biological process
Evidence codes: IBA biological aspect of ancestor; IDA direct assay; IEA electronic annotation; IGI genetic interaction; IMP mutant phenotype

Genes annotated directly (1):
- CTA1 (catalase A): involved in, IGI with CTT1 PMID:3897793; IMP PMID:3897793; IDA PMID:9931255; IBA; 1 more

Genes annotated directly: involved in, IBA (5):
TSA1, TSA2, CTT1, AHP1, CCP1
